Transcription factor: ATF1 (activating transcription factor 1)
Species: Homo sapiens
Database: ChEA3 tissue library, colon
Content: genes co-expressed with the factor in samples of this tissue

Co-expressed genes (300):
CAAP1, RP11-77K12.1, MFSD8, RP11-244H3.4, C14orf119, POLR2I, BOLA3, TTC33, NDUFC2-KCTD14, GTF2E1, EMC4, GOLGA7, TMEM69, DDX20, FSAF1, PDCL3, OXNAD1, ABCC11, TRIP4, CWC22, ZNF226, PSMD10, ATP5PF, TMED5, NDUFA7,
C1orf210, GSS, SLC29A3, INTS4, PEX14, ATP23, ISCA1, OTUB1, ETFRF1, DR1, SPRTN, CAMTA1, CTC-487M23.8, COMMD7, BLOC1S4, MRFAP1L1, BFAR, C1orf52, PIN1, PLPBP, NDUFB6, NOL7, METAP1, PRSS3, DCAF6,
RBX1, RP11-196G11.1, CDPF1, DTNBP1, ECD, FARS2, PCTP, RP11-20I23.3, RETREG3, ATAT1, EXOSC3, TMSB4XP4, ZNF232, GARIN5A, TBC1D31, NDUFA12, RP11-561C5.4, SPA17, RP11-371E8.4, POMK, GATB, SDAD1, MARCHF3, RNF5, C19orf53,
ORC3, AUP1, COA4, TSLIG1, CCDC159, SMIM15, STAM2, NPHP3-ACAD11, CCL15-CCL14, RP4-613B23.5, METTL14, RSBN1L, AIFM2, ABHD13, SOCS4, F8A3, BBS1, PPP1R7, SBDSP1, GALT, TMEM230, MRPL43, CHMP6, COPS5, ZCCHC10,
AC104532.2, PIP4K2C, COX6C, ATP6AP1, LRRC24, MCEE, ABHD14B, PLPP6, OST4, TENT2, DCAKD, CDADC1, MAT2B, OSGIN1, ARL6IP6, PBDC1, ZNF576, EIF2B1, RP11-80H5.5, ZNF691, C10orf95, ZNF706, UFM1, ZNF606, RP11-849H4.2,
SH3BGRL3, UBE2L5, ATP5MJ, NAA16, PIGF, PTPDC1, DAD1, STX5, TMEM60, ADGRF3, SUCLG1, NABP2, SARNP, AC241585.1, IQSEC2, DNAJC15, PIN4, YIPF5, COPE, NELFE, SNAPC2, RP11-474G23.1, BTD, CISD1, PEX16,
RBIS, MRPL34, ANAPC10, OGDH, OGFOD1, BRME1, PMF1-BGLAP, HAUS7, SQOR, AC011513.3, AC004980.7, TMEM143, RPP25L, KGD4, CCNT2, WASH3P, MPV17, RP11-26J3.4, DMAC1, BORCS8-MEF2B, TMEM187, AL358852.1, TMEM183A, PDSS2, BRK1,
MIF4GD, MORN2, SYNJ2BP-COX16, REEP4, RP5-874C20.8, ZNRF2, COMMD10, NUDT16L2P, GDF9, ZNF507, ZSCAN16, C2orf76, ZFP64, PRR15L, STX8, RAB7A, DYNLRB1, RP11-977G19.10, LONRF3, PKN2, SRPRB, RAB2A, CCDC7, SLC25A15, TCHP,
UBE2L3, SIRT7, AK8, GTF3C5, RIT1, RNF146, ADRM1, ATOH1, MED7, DPY19L2P3, TMLHE, TTLL4, MCTS1, C9orf152, FOLR2, GRHL2, MTRR, TIGAR, FKBP2, MANSC1, GMCL1, STK16, UBA5, PIK3R2, FLYWCH2,
SOX30, RP11-1134I14.2, TMEM70, MSL2, KXD1, NDUFA3, PIBF1, CH507-9B2.1, ZNHIT6, RAB4B-EGLN2, MIX23, FPGT, DHRS4, SNRNP40, RAD51B, LXN, LAMTOR1, SLC35A4, COG1, GNG5, DDX49, SUPT3H, ANKMY1, H2BC7, CYP39A1,
TIMM8A, ELP4, NDUFB4, SNU13, MKRN2OS, ABHD8, DYNLT2, CYTH1, YIPF2, SNURF, B3GNT8, ZNF687, CDK2AP2, C1orf74, NBR2, RANBP3, ASCC1, RPH3AL, TOP3A, CUX1, CENPM, RP11-404P21.8, C19orf67, ZNF767P, LGALS3,
RP1-169K13.3, TMEM98, RNF25, TMEM134, BIN3, POLE2, DHX16, ATP5MF, DNAJC19, MTG1, NAA38, NDUFB10, PAM16, C1D, PSTK, PPDPF, TBPL1, RP11-255H23.2, SPIDR, CHAC2, NRF1, RPS27L, CPSF4, MTLN, ANO7L1
